Relations of Homo sapiens REXO4 in MSigDB transcription factor motif sets, through Pathway Commons

REXO4 has its expression controlled by CEBPA; POU3F2.